# PD181753

Organism: Homo sapiens
Source: Probes & Drugs

Targets (4):
- LMNA (lamin A/C): biochemical pActivity 4.5
- AMPC: biochemical pActivity 4.0
- ADRA1D (adrenoceptor alpha 1D): biochemical pActivity 6.1
- ADRA1A (adrenoceptor alpha 1A): biochemical pActivity 5.41
